Cystic Disease of Lung
Homo sapiens, Rat Genome Database disease ontology annotations

Identifier: DOID:9006998
Synonyms: PCLUD; polycystic lung disease
Parent terms: is a lung disease
Evidence codes: IAGP association of genotype and phenotype

Genes annotated directly (1):
- CCR2 (C-C motif chemokine receptor 2): IAGP from ClinVar; IAGP from ClinVar PMID:25741868 | susceptibility, IAGP from OMIM
